GO term: RNA processing
Species: Xenopus laevis
Database: Gene Ontology annotations
Description: Any process involved in the conversion of one or more primary RNA transcripts into one or more mature RNA molecules.
Identifier: GO:0006396
Parent terms: is a primary metabolic process; part of gene expression; part of RNA biosynthetic process
Child terms with annotated genes: tRNA-type intron splice site recognition and cleavage (1); mitochondrial RNA processing (3); RNA 5'-end processing (15); rRNA processing (75); mRNA processing (209); tRNA processing (80); RNA splicing (171); snRNA processing (15); RNA 3'-end processing (33); sno(s)RNA processing (1); regulatory ncRNA processing (16)
Aspect: biological process
Further genes annotated only to more specific terms: 375
Evidence codes: IEA electronic annotation

Genes annotated directly: acts upstream of or within, IEA (83):
adad1.L, adad2.S, adar.S, adarb1.L, adat1.S, cherp.L, cherp.S, clp1.L, crnkl1.S, cstf3.S, ddx54.L, dicer1.L, dicer1.S, dkc1.L, drosha.L, exosc1.L, exosc10.L, exosc8.L, exosc8.S, exosc9.L, fus.S, larp6.L, larp6.S, larp6l.L, larp6l.S,
larp7.L, lsm4.L, lsm4.S, mrm3.L, mrm3.S, mrpl44.S, nol9.L, nop2.L, nrde2.L, nsun4.L, nsun4.S, pdcd11.L, pnpt1.S, pop4.L, pop7.L, pop7.S, prpf39.L, prpf39.S, prpf6.L, prpf6.S, rbm17.L, rbm8a.L, rbm8a.S, rcl1.L, rcl1.S,
rpp21.S, rtca.L, rtcb.L, rtcb.S, sart3.L, sf3a1.L, sf3a1.S, sfswap.L, sfswap.S, snrpd1.S, snrpd3.L, snrpd3.S, ssb.L, ssb.S, sugp1.L, sugp1.S, sugp2.L, trmt2a.L, trmt2a.S, trmt61a.L, trnt1.L, trnt1.S, trub2.L, u2surp.L, u2surp.S,
utp6.L, wbp11.L, wbp11.S, xab2.L, XB5939409.L, zfc3h1.L, zranb2.L, zranb2.S
